Organism: Candidozyma auris
Source: Gene Ontology annotations
Aspect: molecular function
Evidence codes: IEA electronic annotation

Genes annotated directly: enables, IEA (11):
B9J08_004552, B9J08_002151, CJI97_001630, CJI97_003749, B9J08_004549, B9J08_005105, B9J08_004648, B9J08_003674, CJI97_005189, B9J08_004551, B9J08_001019

Further genes annotated to more specific terms (23):
B9J08_000828, B9J08_002618, B9J08_003490, B9J08_003928, B9J08_004925, B9J08_005353, B9J08_005478, CJI97_000211, CJI97_001039, CJI97_001222, CJI97_001353, CJI97_002672, CJI97_003350, CJI97_003865, CJI97_004095, CJI97_004804, CJI97_004880, CJI97_004900, CJI97_004901, CJI97_004903, CJI97_005009, CJI97_005436, CJI97_005561

GO term: serine-type peptidase activity
Catalysis of the hydrolysis of peptide bonds in a polypeptide chain by a catalytic mechanism that involves a catalytic triad consisting of a serine nucleophile that is activated by a proton relay involving an acidic residue (e.g. aspartate or glutamate) and a basic residue (usually histidine).
Identifier: GO:0008236
Parent terms: is a peptidase activity; is a serine hydrolase activity
Child terms with annotated genes: serine-type endopeptidase activity (25); serine-type exopeptidase activity (3)
